Curated Gene Ontology annotations of one organism
Evidence codes: EXP inferred from experiment

extracellular region (cellular component, GO:0005576)
- A9CM07 (M-myrmeciitoxin-Mb3a): located in, EXP PMID:18544336

Organism: Myrmecia banksi
